# renal tubular necrosis

Organism: Mus musculus
Source: Mouse Genome Informatics, Mammalian Phenotype annotations of single-gene genotypes

morphological changes resulting from pathological death of renal tubular tissue; usually due to irreversible damage

Genes whose perturbation gives this phenotype (21):
- Aprt (adenine phosphoribosyl transferase): Aprt<tm1Jat>/Aprt<tm1Jat> PMID:8643571
- Cdk10 (cyclin dependent kinase 10): Cdk10<tm1.2Kald>/Cdk10<tm1.2Kald> PMID:28886341
- Clec2h (C-type lectin domain family 2, member h): Clec2h<tm1.1Apma>/Clec2h<tm1.1Apma> PMID:35318366
- Crim1 (cysteine rich transmembrane BMP regulator 1): Crim1<Gt(KST264)Byg>/Crim1<Gt(KST264)Byg> PMID:19776720
- Dnase1 (deoxyribonuclease I): Dnase1<tm1Tmo>/Dnase1<tm1Tmo> PMID:15647342
- Hells (helicase, lymphoid specific): Hells<tm1Kmu>/Hells<tm1Kmu> PMID:11325543
- Hmox1 (heme oxygenase 1): Hmox1<tm1Poss>/Hmox1<tm1Poss> PMID:10807584
- Mocos (molybdenum cofactor sulfurase): Mocos<em2(IMPC)Ics>/Mocos<em2(IMPC)Ics> PMID:35372998
- Nos3 (nitric oxide synthase 3, endothelial cell): Nos3<tm1Unc>/Nos3<tm1Unc> PMID:17200185
- Rrm2b (ribonucleotide reductase M2 B (TP53 inducible)): Rrm2b<Gt(OST85254)Lex>/Rrm2b<Gt(OST85254)Lex> PMID:15723268
- Sall1 (spalt like transcription factor 1): Sall1<tm1Ryn>/Sall1<tm1Ryn> PMID:11688560; Sall1<tm2Ryn>/Sall1<tm2Ryn> PMID:11688560
- Slc7a9 (solute carrier family 7 (cationic amino acid transporter, y+ system), member 9): Slc7a9<tm1Nune>/Slc7a9<tm1Nune> PMID:12915471
- Smad3 (SMAD family member 3): Smad3<tm1Cxd>/Smad3<tm1Cxd> PMID:18434384
- Spp1 (secreted phosphoprotein 1): Spp1<tm1Rit>/Spp1<tm1Rit> PMID:10411681
- Spta1 (spectrin alpha, erythrocytic 1): Spta1<sph>/Spta1<sph> PMID:9373273
- Sptb (spectrin beta, erythrocytic): Sptb<ja>/Sptb<ja> PMID:9373273
- Stk24 (serine/threonine kinase 24): Stk24<Gt(AM0826)Wtsi>/Stk24<Gt(AM0826)Wtsi> PMID:24176643
- Tgfb1 (transforming growth factor, beta 1): Tgfb1<tm1Doe>/Tgfb1<+> PMID:18434384
- Tlr4 (toll-like receptor 4): Tlr4<tm1Aki>/Tlr4<tm1Aki> PMID:18974879
- Tusc2 (tumor suppressor 2, mitochondrial calcium regulator): Tusc2<tm1Avi>/Tusc2<tm1Avi> PMID:28351997
- Umod (uromodulin): Umod<urehr4>/Umod<+> PMID:23748428; Umod<Urehd1>/Umod<+> PMID:23748428; Umod<Urehd1>/Umod<Urehd1> PMID:23748428

Identifier: MP:0004154
Synonyms: necrotic renal tubule; necrotic renal tubules
Parent terms: is a abnormal renal tubule morphology; is a renal necrosis
